Pathway: E3 ubiquitin ligases ubiquitinate target proteins
Species: Rattus norvegicus
Database: Reactome, Enrichment Map gene sets
Identifier: 10186835
Note: members projected from human orthologs

Genes (35):
- Bcl10 (BCL10, immune signaling adaptor)
- Cdc73 (cell division cycle 73)
- Ctr9 (CTR9 component of Paf1/RNA polymerase II complex)
- ENSRNOG00000066901
- H2bc1 (H2B clustered histone 1)
- H2bc12 (H2B clustered histone 12)
- Hist1h2bc
- Hist1h2bo (histone cluster 1 H2B family member O)
- Hist1h2bq (histone cluster 1 H2B family member Q)
- Leo1 (LEO1 component of Paf1/RNA polymerase II complex)
- Paf1 (PAF1 component of Paf1/RNA polymerase II complex)
- Pex10 (peroxisomal biogenesis factor 10)
- Pex12 (peroxisomal biogenesis factor 12)
- Pex13 (peroxisomal biogenesis factor 13)
- Pex14 (peroxisomal biogenesis factor 14)
- Pex2 (peroxisomal biogenesis factor 2)
- Pex5 (peroxisomal biogenesis factor 5)
- Prkdc (protein kinase, DNA-activated, catalytic subunit)
- Rnf144a (ring finger protein 144A)
- Rnf181 (ring finger protein 181)
- Rnf20 (ring finger protein 20)
- Rnf40 (ring finger protein 40)
- Rps27a (ribosomal protein S27a)
- Skic8 (SKI8 subunit of superkiller complex)
- Ubb (ubiquitin B)
- Ubbl1 (ubiquitin B like 1)
- Ubc (ubiquitin C)
- Ube2a (ubiquitin-conjugating enzyme E2A)
- Ube2b (ubiquitin-conjugating enzyme E2B)
- Ube2d1 (ubiquitin-conjugating enzyme E2D 1)
- Ube2d2 (ubiquitin-conjugating enzyme E2D 2)
- Ube2d3 (ubiquitin-conjugating enzyme E2D 3)
- Ube2e1 (ubiquitin-conjugating enzyme E2E 1)
- Ube2l3 (ubiquitin-conjugating enzyme E2L 3)
- Wac (WW domain containing adaptor with coiled-coil)
